Organism: Homo sapiens
Source: Orphanet rare diseases and associated genes

Associated genes (1):
- TAF6 (TATA-box binding protein associated factor 6): disease-causing germline mutation(s), PMID:25574841 PMID:32030742 PMID:35317131

Disease: Alazami-Yuan syndrome
Identifier: ORPHA:694946
Parent terms: is a Malformation syndrome with short stature; is a Multiple congenital anomalies/dysmorphic syndrome-intellectual disability; is a Rare disorder with hypertrichosis; is a Genetic multiple congenital anomalies/dysmorphic syndrome-intellectual disability; is a Genetic malformation syndrome with short stature
